# X-linked monogenic disease

Organism: Mus musculus
Source: Alliance of Genome Resources disease annotations
Further genes annotated only to more specific terms: 433
Evidence codes: IEA electronic annotation

A monogenic disease that has material basis in mutations in genes on the X chromosome.

Associated genes (4):
- Ar (androgen receptor): implicated via orthology, IEA based on AR (Hsa)
- Ikbkg (inhibitor of kappaB kinase gamma): implicated via orthology, IEA based on IKBKG (Hsa)
- L1cam (L1 cell adhesion molecule): implicated via orthology, IEA based on L1CAM (Hsa)
- Xist (inactive X specific transcripts): implicated via orthology, IEA based on XIST (Hsa)

Identifier: DOID:0050735
Synonyms: Genetic Diseases, X Chromosome Linked; X-linked disease; X-linked genetic disease; X-linked inheritance
Parent terms: is a monogenic disease
Child terms with annotated genes: X-linked nonsyndromic deafness (10); Ogden syndrome (3); X-linked hereditary ataxia (2); congenital nonspherocytic hemolytic anemia 1 (2); dilated cardiomyopathy 3C (1); X-linked cleft palate with or without ankyloglossia (1); developmental and epileptic encephalopathy 90 (1); X-linked spermatogenic failure 5 (12); X-linked spermatogenic failure 6 (1); X-linked spermatogenic failure 8 (1); X-linked dominant disease (62); X-linked recessive disease (241); ovarian dysgenesis 2 (1); reducing body myopathy 1B (1); VEXAS syndrome (1); primary ovarian insufficiency 1 (1); cataract 40 (1); retinitis pigmentosa 3 (3); retinitis pigmentosa 2 (2); dilated cardiomyopathy 3B (2); X-linked cone-rod dystrophy 1 (1); X-linked exudative vitreoretinopathy 2 (1); X-linked cardiac valvular dysplasia (1); 46,XY sex reversal 2 (1); X-linked panhypopituitarism (2); TARP syndrome (1); Melnick-Needles syndrome (1); syndromic microphthalmia 13 (1); Abruzzo-Erickson syndrome (1); X-linked reticulate pigmentary disorder (1); Meester-Loeys syndrome (1); congenital bilateral absence of vas deferens (2); X-linked thrombophilia due to factor IX defect (1); McLeod syndrome (1); X-linked retinitis pigmentosa and sinorespiratory infections (1); alpha-thalassemia myelodysplasia syndrome (1); terminal osseous dysplasia (1); corpus callosum agenesis-abnormal genitalia syndrome (1); X-linked lissencephaly 2 (1); X-linked lissencephaly 1 (1); favism (1); Fabry disease (6); androgen insensitivity syndrome (3); combined T cell and B cell immunodeficiency (28); Isolated Noncompaction of the Ventricular Myocardium (18); X-Linked Macular Dystrophy (1); X-Linked Intellectual Developmental Disorders (155); Congenital Heart Defects, X-Linked (1); Epilepsy, X-linked, with or without impaired intellectual development and dysmorphic features (1); ornithine carbamoyltransferase deficiency (2); Choroideremia (2)
